Phenotype: Abnormal endocrine physiology
Species: Homo sapiens
Database: Human Phenotype Ontology gene annotations
Description: Any anomaly of the function of the endocrine system.
Identifier: HP:0031072
Parent terms: is a Abnormality of the endocrine system
Child terms with annotated genes: Abnormal response to endocrine stimulation test (154); Inappropriate antidiuretic hormone secretion (8)

Genes with this phenotype in their diseases (1):
- GNAS (GNAS complex locus): McCune-Albright syndrome (ORPHA:562, very frequent)

Further genes annotated to more specific terms (156):
AAAS, ABCC8, ACP5, ADAT3, ADNP, AFF4, AIP, AKT1, ALMS1, ARMC5, ARNT2, BAP1, BPTF, BRCC3, BTK, CDH23, CDKN1C, CDON, CEP57, CHD7, CRIPTO, CTSK, CYP17A1, DCAF17, DISP1,
DLL1, DNAJC21, DYRK1A, EFL1, EIF2S3, ESCO2, FANCF, FEZF1, FGF8, FGFR1, FLNB, FOXA2, FOXH1, GAS1, GeneID:105259599, GH1, GHRHR, GHSR, GLI2, GLI3, GMNN, GMPPA, GNB2, GRB10, GRM7,
HERC2, HESX1, HNF1A, HSD3B2, IARS2, IGF2, KATNIP, KCNJ11, KDM1A, KDM6A, KIAA0753, KMT2A, KMT2D, LEPR, LHX3, LHX4, MADD, MAGEL2, MAP2K2, MC2R, MED12, MEN1, MKRN3, MKRN3-AS1, MOGS,
MPDU1, MRAP, NDN, NF2, NFKB2, NHLH2, NKX2-1, NNT, NODAL, NPAP1, OCA2, OTX2, PCSK1, PDGFB, PIK3CA, PITX2, PLCH1, PNPLA6, POLE, POLR3A, POLR3GL, POMC, POR, POU1F1, POU3F4,
PPOX, PREPL, PRKAR1A, PROP1, PSMD12, PTCH1, PWAR1, PWRN1, RBM28, RFWD3, RNPC3, RRAS2, SBDS, SHH, SIN3A, SIX3, SLC29A3, SLC7A7, SMARCB1, SMARCE1, SMC1A, SMO, SNHG14, SNORD115-1, SNORD116-1,
SNRPN, SOX3, SP110, SRD5A3, STAG2, STAR, STAT5B, STIL, STX16, SUFU, TBC1D32, TBCE, TBCK, TBX2, TERT, TGIF1, THOC2, TMCO1, TMEM67, TP63, TRAF7, TRAPPC11, TXNRD2, UCP2, VPS13B,
WASHC5, WDR4, YY1, ZIC2, ZNF148, ZNF462
